# AHCTF1 (AT-hook containing transcription factor 1)

Organism: Homo sapiens
Source: ChEA3, Enrichr query co-occurrence library
Content: the 300 genes that most often appear with the factor in gene lists submitted for enrichment analysis

Co-occurring genes (298):
NCOA3, RANBP2, HNRNPU, EPRS1, NUP153, POLR1G, BCLAF1, DDX21, INSL6, TPR, LRIG1, NOP58, AHNAK, NIPBL, TOP2A, MKI67, TMPO, SF3B1, CHD1, TRAF3, HOOK2, POLR1B, PRRC2C, BAZ1A, PDPK1,
LBR, DHX9, NUCLEOLIN, TRIP12, SMC4, AURKB, PHIP, JMJD1C, SFPQ, HEATR1, MATR3, PXDN, DDX3X, TOP1, PDS5A, PITRM1, SMC3, SLC38A2, NOP56, PDS5B, ATRX, IVNS1ABP, SON, DDR2, XPO1,
HOOK1, SERBP1, NUFIP2, SRRM2, EIF6, SCAF11, GTPBP4, WNK1, AFF4, RBM39, MCM3, PHF3, MGAM, CEP170, HSPD1, FLNB, CTDSP2, TFRC, HSPA8, SMCHD1, BIRC6, NOLC1, NUP98, SPEN, OSBPL8,
CENPF, CHD9, IRS2, UBR5, EIF4G1, MACF1, SMARCA5, MBD1, NUCKS1, HSPH1, KPNB1, DEK, MYCBP2, SRCAP, DHX15, ARID1A, MYBBP1A, PARP1, BHLHE40, COLEC11, LARP1, HSP90AA1, LMNB1, TOP2B, RBM25,
CLTC, ROCK2, TNPO1, SRSF1, THOC2, NOP2, ATAD2, PRP4K, BPTF, LMNA, STAG2, SMG1, MSH6, LCOR, DST, EGR1, FUBP1, NPM1, HHAT, RB1CC1, PNN, HNRNPC, KIF5B, ARID4B, THRAP3,
MCM6, MAP4K4, TRIM33, SLC4A7, CHD6, IRF2BP2, SYNCRIP, NASP, CHD7, ANLN, KMT2A, EIF4G2, SPAG9, ASH1L, USP1, WDR43, CEP350, CAPRIN1, ZNF638, RBBP6, CSE1L, BAZ1B, MCM4, TARDBP, PBRM1,
RTN4, RRM2, ZC3H11A, PKN2, USP24, CHD4, PRPF40A, MCL1, HNRNPA2B1, NCOR1, MED13, PABPC1, DDX5, HSPA9, SRRM1, HNRNPH1, PRKDC, VIM, ATP2B1, NAA15, PUM1, SRSF7, U2SURP, G3BP1, BTAF1,
KMT2C, GNPDA1, JUN, PSME4, MTDH, DNPEP, KPNA2, SRSF2, RSF1, CELSR1, FYN, MYH9, LARP4, FASN, MDN1, EZH2, HUWE1, SRSF6, CHD2, DNMT1, DDX18, EIF5B, BRWD1, TAOK1, SMARCC1,
USP9X, WDR75, RSL1D1, ZFR, KIF11, PPP1R12A, ADNP, LRRFIP1, ILF3, UTP20, PLEC, FEM1C, ERBIN, OTUD4, HECTD1, ROCK1, FLNA, HMGA1, HNRNPA3, TPX2, HSP90AB1, ARFGEF1, UTRN, MYC, DIDO1,
SMC2, MRPS7, ECT2, ATP2A2, CEBPZ, PUM2, WAPL, ASPM, SETX, HNRNPD, MAT2A, PIK3R1, EDEM3, SUZ12, SLTM, SGK1, ZMYND8, LUC7L3, CD44, BMS1, NAMPT, NUP155, ZMYM2, SETD2, IPO7,
RRP15, NUP160, DKC1, POLR2A, DYNC1H1, NAP1L1, CAMSAP2, PRNP, ACTB, GNL3, DDX17, ANKRD17, NIN, KDM5B, AGO2, ARID2, PPP1R15B, TOR1AIP1, EIF5, EP300, PSIP1, TRA2B, CLASP1, ESF1, MCM7,
HNRNPF, CKAP5, DNTTIP2, NRIP1, TBL1XR1, NCOR2, TUBB2A, PIGU, CAND1, CBX5, ENAH, QSER1, SKIL, MCM2, CNOT1, TCOF1, HNRNPR, PRPF8, PTPN12, SP3, RBM15, KLF6, SRSF3
